neutrophil
Danio rerio, ZFIN single-gene phenotypes, by affected structure or process

Any of the immature or mature forms of a granular leukocyte that in its mature form has a nucleus with three to five lobes connected by slender threads of chromatin, and cytoplasm containing fine inconspicuous granules and stainable by neutral dyes.

Identifier: ZFA:0009327
Synonyms: neutrocyte; neutrophil leucocyte; neutrophil leukocyte; neutrophilic leucocyte; neutrophilic leukocyte
Parent terms: is a granulocyte
Child terms with annotated genes: mature neutrophil (50); immature neutrophil (3)
Aspect: zebrafish anatomy

Genes whose perturbation gives this phenotype (82):
- ackr5 (atypical chemokine receptor 5): (increased amount) ackr5<bns289/bns289> ZDB-PUB-200825-9; (increased amount) ackr5<bns289/bns289>; nz117Tg; s896Tg ZDB-PUB-200825-9
- ada2b (adenosine deaminase 2b): (decreased amount) i114Tg + MO1-ada2b ZDB-PUB-140626-11
- alas1 (5'-aminolevulinate synthase 1): (heme decreased amount) alas1<sm350/sm350>; nz50Tg ZDB-PUB-180630-3; (peroxidase activity arrested) alas1<sm350/sm350>; nz50Tg ZDB-PUB-180630-3; (secretory granule absent) alas1<sm350/sm350> ZDB-PUB-180630-3
- asxl1 (ASXL transcriptional regulator 1): (immature) asxl1<sm19/sm19> (AB) ZDB-PUB-210124-2; (decreased amount) asxl1<sm19/sm19> (AB) ZDB-PUB-210124-2
- atf3 (activating transcription factor 3): (increased amount) atf3<zf3482/zf3482> ZDB-PUB-200606-7
- camk4 (calcium/calmodulin dependent protein kinase IV): (decreased amount) WT + MO1-camk4 ZDB-PUB-140513-54
- ccnb1 (cyclin B1): (decreased distribution) ccnb1<tu21/tu21> ZDB-PUB-190402-8
- cdk9 (cyclin dependent kinase 9): (decreased distribution) AB + MO14-cdk9 ZDB-PUB-220413-14
- cebp1 (CCAAT/enhancer binding protein (C/EBP) 1): (decreased amount) cebp1<sm6a/sm6a> ZDB-PUB-160610-16; (granular vesicle decreased amount) cebp1<sm6a/sm6a> ZDB-PUB-160610-16; (granular vesicle decreased amount) cebp1<sm6a/sm6a>; i114Tg ZDB-PUB-160610-16; 2 more
- cebpa (CCAAT enhancer binding protein alpha): (absent) cebpa<sm4a/sm4a> ZDB-PUB-161025-44; (absent) cebpa<hkz7/hkz7> ZDB-PUB-161025-44; (absent) cebpa<sm4b/sm4b> ZDB-PUB-161025-44; 1 more
- cftr (CF transmembrane conductance regulator): (increased amount) i114Tg + MO7-cftr ZDB-PUB-190214-10; (decreased amount) cftr<scu102/scu102> ZDB-PUB-210506-7
- clasp2 (cytoplasmic linker associated protein 2): (increased amount) clasp2<hu902/hu902>; i114Tg; ump2Tg (AB/TL) ZDB-PUB-220616-8; (increased amount) clasp2<hu901/hu901>; i114Tg; ump2Tg (AB/TL) ZDB-PUB-220616-8
- csf3r (colony stimulating factor 3 receptor): (decreased amount) i114Tg + CRISPR2-csf3r + CRISPR3-csf3r ZDB-PUB-170311-3; (decreased distribution) i114Tg + CRISPR1-csf3r ZDB-PUB-170311-3; (decreased distribution) i114Tg + CRISPR2-csf3r ZDB-PUB-170311-3; 9 more
- csrnp1a (cysteine and serine rich nuclear protein 1a): (decreased amount) i114Tg + MO1-csrnp1a ZDB-PUB-130125-16
- dnaaf19 (dynein axonemal assembly factor 19): (decreased amount) dnaaf19<tn222a/tn222a> ZDB-PUB-210525-14; (decreased amount) dnaaf19<tn222a/tn222a>; uwm1Tg ZDB-PUB-210525-14
- drc9 (dynein regulatory complex subunit 9): (decreased amount) WT + MO1-drc9 ZDB-PUB-140513-54
- dre-mir-462 (microRNA 462): (increased distribution) WT + MO1-dre-mir-462 ZDB-PUB-181127-30
- dre-mir-731 (microRNA 731): (increased distribution) WT + MO1-dre-mir-731 ZDB-PUB-181127-30
- duox (dual oxidase): (phagocytosis decreased process quality) i114Tg + MO1-duox + MO4-tp53 ZDB-PUB-131112-1
- elmo1 (engulfment and cell motility 1 (ced-12 homolog, C. elegans)): (regulation of Rac protein signal transduction decreased process quality) elmo1<szy103/szy103> ZDB-PUB-220108-4
- etv6 (ETS variant transcription factor 6): (increased amount) WT + MO1-etv6 ZDB-PUB-141005-5
- fam76b (family with sequence similarity 76 member B): (increased amount) fam76b<zf4124/zf4124> (TU) ZDB-PUB-231015-70
- fbxo5 (F-box protein 5): (decreased amount) fbxo5<ti245/ti245> ZDB-PUB-090526-27
- gbp4 (guanylate binding protein 4): (decreased amount) i114Tg + MO1-gbp4 ZDB-PUB-160702-7; (decreased amount) i114Tg + MO1-gbp4 ZDB-PUB-190609-2
- gfi1aa (growth factor independent 1A transcription repressor a): (increased amount) gfi1aa<szy5/szy5>; i114Tg/i114Tg ZDB-PUB-210811-9; (increased amount) gfi1aa<szy5/szy5> ZDB-PUB-210811-9; (increased amount) rj30Tg/rj30Tg + MO1-gfi1aa ZDB-PUB-210806-5; 3 more
- hax1 (HCLS1 associated protein X-1): (decreased amount) TU + MO1-hax1 ZDB-PUB-200426-10; (decreased amount) i114Tg + MO1-hax1 ZDB-PUB-200426-10; (decreased amount) TU + MO3-hax1 ZDB-PUB-200426-10; 4 more
- hvcn1 (hydrogen voltage gated channel 1): (reactive oxygen species decreased amount) hvcn1<ou1001/ou1001>; uwm1Tg ZDB-PUB-190405-10; (calcium-mediated signaling disrupted) hvcn1<ou1001/ou1001>; uwm1Tg ZDB-PUB-190405-10; (voltage-gated monoatomic ion channel activity disrupted) hvcn1<ou1001/ou1001> ZDB-PUB-190405-10
- irf2bp2a (interferon regulatory factor 2 binding protein 2a): (regulation of ubiquitin protein ligase activity decreased process quality) irf2bp2a<zf3610/zf3610> ZDB-PUB-210806-5; (proteasomal protein catabolic process decreased process quality) irf2bp2a<zf3610/zf3610> ZDB-PUB-210806-5; (decreased amount) irf2bp2a<zf3610/zf3610>; rj30Tg/rj30Tg ZDB-PUB-210806-5; 2 more
- irf2bp2b (interferon regulatory factor 2 binding protein 2b): (decreased amount) irf2bp2b<zf3145/zf3145>; rj30Tg ZDB-PUB-190528-1; (decreased amount) irf2bp2b<zf3145/zf3145> ZDB-PUB-190528-1
- irf4a (interferon regulatory factor 4a): (increased distribution) WT + MO1-irf4a ZDB-PUB-150825-50
- irf8 (interferon regulatory factor 8): (increased amount) WT + MO1-irf8 ZDB-PUB-101122-11; (increased amount) gl23Tg; i113Tg + MO2-irf8 ZDB-PUB-180609-25; (increased amount) nz50Tg + MO1-irf8 ZDB-PUB-120605-2; 7 more
- ism1 (isthmin 1): (decreased amount) i114Tg + MO3-ism1 ZDB-PUB-180515-11
- kdm1a (lysine demethylase 1a): (increased amount) AB + MO4-kdm1a ZDB-PUB-210811-9
- linc-tr: (decreased amount) nz50Tg + MO2-linc-tr ZDB-PUB-140410-20; (decreased amount) WT + MO2-linc-tr ZDB-PUB-140410-20
- ltv1 (LTV1 ribosome biogenesis factor): (decreased amount) ltv1<swu54/swu54> (TU) ZDB-PUB-211026-10
- mecom (MDS1 and EVI1 complex locus): (decreased amount) TU + MO5-mecom + MO6-mecom ZDB-PUB-160918-1
- mecp2 (methyl CpG binding protein 2): (increased amount) mecp2<fh232/fh232>; i114Tg ZDB-PUB-171011-7
- med12 (mediator complex subunit 12): (decreased amount) med12<gl10/gl10>; i114Tg ZDB-PUB-110914-17; (decreased amount) med12<gl10/gl10> ZDB-PUB-110914-17
- mfap4.2 (microfibril associated protein 4, tandem duplicate 2): (increased amount) mfap4.2<imb5/imb5> ZDB-PUB-200719-10
- mir142a (microRNA 142a): (morphology) mir142a<zf643/zf643> (TU) ZDB-PUB-140706-13; (decreased amount) mir142a<zf643/zf643> (TU) ZDB-PUB-140706-13; (decreased amount) mir142a<ioz13/ioz13> ZDB-PUB-170214-237
- mpx (myeloid-specific peroxidase): (peroxidase activity decreased process quality) mpx<sm681/sm681> (AB) ZDB-PUB-150211-13
- myb (MYB proto-oncogene, transcription factor): (granular vesicle decreased amount) myb<hkz3/hkz3> ZDB-PUB-160610-16; (granular vesicle decreased amount) myb<hkz3/hkz3>; i114Tg ZDB-PUB-160610-16; (decreased amount) myb<hkz3/hkz3> ZDB-PUB-160610-16; 3 more
- naca (nascent polypeptide associated complex subunit alpha): (decreased amount) AB + MO3-naca ZDB-PUB-150929-13; (mislocalised) naca<t30953/t30953> ZDB-PUB-150929-13; (decreased amount) AB + MO4-naca ZDB-PUB-150929-13; 1 more
- nckap1l (NCK associated protein 1 like): (decreased amount) TU + MO2-nckap1l ZDB-PUB-200810-27; (decreased amount) TU + MO1-nckap1l ZDB-PUB-200810-27
- ncor1 (nuclear receptor corepressor 1): (decreased amount) WT + MO1-ncor1 ZDB-PUB-140827-8; (decreased amount) WT + MO1-ncor1 + MO4-tp53 ZDB-PUB-140827-8
- ncor2 (nuclear receptor corepressor 2): (decreased amount) WT + MO2-ncor2 + MO4-tp53 ZDB-PUB-140827-8; (decreased amount) WT + MO2-ncor2 ZDB-PUB-140827-8
- nelfa (negative elongation factor complex member A): (increased distribution) AB + MO1-nelfa ZDB-PUB-220413-14
- nelfb (negative elongation factor complex member B): (increased amount) nelfb<zf3621/zf3621> (AB) ZDB-PUB-220413-14; (increased distribution) nelfb<zf3621/zf3621> (AB) ZDB-PUB-220413-14; (increased distribution) AB + MO1-nelfb ZDB-PUB-220413-14
- nelfe (negative elongation factor complex member E): (increased distribution) AB + MO1-nelfe ZDB-PUB-220413-14
- nlrc3l (NLR family, CARD domain containing 3-like): (mislocalised) nlrc3l<st73/st73>; nz117Tg ZDB-PUB-140130-1; (adjacent to macrophage) nlrc3l<st73/st73>; nz117Tg ZDB-PUB-140130-1
- noc3l (NOC3-like DNA replication regulator): (decreased amount) WT + MO2-noc3l ZDB-PUB-090106-2; (mislocalised) WT + MO2-noc3l ZDB-PUB-090106-2; (mislocalised) WT + MO1-noc3l ZDB-PUB-090106-2; 3 more
- npsn (nephrosin): (decreased amount) npsn<sm15/sm15> ZDB-PUB-170825-10
- nr4a3 (nuclear receptor subfamily 4, group A, member 3): (decreased amount) i114Tg + MO1-nr4a3 ZDB-PUB-170624-20
- osm (oncostatin M): (decreased amount) i113Tg + MO1-osm ZDB-PUB-250124-5
- pax9 (paired box 9): (decreased amount) WT + MO1-pax9 ZDB-PUB-201202-10; (decreased amount) pax9<zf3502/zf3502> ZDB-PUB-201202-10
- prkdc (protein kinase, DNA-activated, catalytic subunit): (increased amount) prkdc<yu27/yu27> (AB) ZDB-PUB-160828-5
- ptpn6 (protein tyrosine phosphatase non-receptor type 6): (decreased amount) ptpn6<hu12408/hu12408>; i114Tg (TL) ZDB-PUB-230117-7
- pycard (PYD and CARD domain containing): (decreased amount) i114Tg + MO4-pycard ZDB-PUB-190609-2
- rac2 (Rac family small GTPase 2): (spatial pattern) WT + MO1-rac2 ZDB-PUB-111027-48; (decreased amount) rac2<uwm32/uwm32>; uwm7Tg ZDB-PUB-161113-3; (decreased amount) rac2<uwm32/uwm32> ZDB-PUB-161113-3
- racgap1 (Rac GTPase activating protein 1): (decreased amount) racgap1<ta52a/ta52a> ZDB-PUB-160625-7; (decreased distribution) racgap1<ta52a/ta52a> ZDB-PUB-160625-7
- runx1 (RUNX family transcription factor 1): (decreased amount) runx1<hg1/hg1> ZDB-PUB-100223-24; (decreased amount) runx1<hg1/hg1> ZDB-PUB-120412-13
- s1pr4 (sphingosine-1-phosphate receptor 4): (decreased amount) i114Tg + MO1-s1pr4 ZDB-PUB-160712-1; (decreased amount) i114Tg + MO2-s1pr4 ZDB-PUB-160712-1
- saa (serum amyloid A): (increased amount) saa<rdu60/rdu60>; nz117Tg ZDB-PUB-190308-22
- septin15 (septin 15): (decreased amount) nz50Tg + MO3-septin15 ZDB-PUB-170627-3
- smarcd2 (SWI/SNF related BAF chromatin remodeling complex subunit D2): (decreased amount) nz50Tg + MO2-smarcd2 ZDB-PUB-170404-9; (decreased amount) i114Tg + MO2-smarcd2 ZDB-PUB-170404-9; (decreased amount) i114Tg + MO3-smarcd2 ZDB-PUB-170404-9; 2 more
- smoc2 (SPARC related modular calcium binding 2): (decreased amount) i114Tg + MO4-tp53 + MO5-smoc2 ZDB-PUB-140722-8
- socs1a (suppressor of cytokine signaling 1a): (increased amount) WT + MO1-socs1a ZDB-PUB-110425-8
- socs3b (suppressor of cytokine signaling 3b): (increased amount) socs3b<mdu24/mdu24> ZDB-PUB-230329-35; (increased amount) socs3b<mdu24/mdu24>; i114Tg/i114Tg ZDB-PUB-230329-35
- spag6 (sperm associated antigen 6): (decreased amount) spag6<ci1013/ci1013> ZDB-PUB-210525-14
- spi1b (Spi-1 proto-oncogene b): (absent) uwm4Tg + MO1-spi1b ZDB-PUB-121016-21; (absent) AB + MO1-spi1b ZDB-PUB-070924-4; (absent) AB + MO1-spi1b ZDB-PUB-070920-1; 1 more
- spi2 (Spi-2 proto-oncogene): (decreased amount) spi2<hkz58/hkz58> ZDB-PUB-221001-3
- spint1a (serine peptidase inhibitor, Kunitz type 1 a): (mislocalised) spint1a<hi2217Tg/hi2217Tg> (AB) ZDB-PUB-070924-4; (mislocalised) spint1a<hi2217Tg/hi2217Tg>; nz50Tg ZDB-PUB-220911-3; (mislocalised) AB + MO2-spint1a ZDB-PUB-070924-4; 1 more
- srp54 (signal recognition particle 54): (decreased amount) i114Tg + MO2-srp54 ZDB-PUB-171004-3; (decreased amount) srp54<sa11820/+> ZDB-PUB-201124-9; (decreased amount) TU + MO2-srp54 ZDB-PUB-171004-3; 3 more
- tet2 (tet methylcytosine dioxygenase 2): (decreased amount) tet2<hsi12/hsi12> ZDB-PUB-211001-3; (decreased distribution) tet2<hsi12/hsi12> ZDB-PUB-211001-3
- tpd52 (tumor protein D52): (decreased amount) AB + MO1-tpd52 ZDB-PUB-201120-77
- trim33 (tripartite motif containing 33): (aggregated) trim33<t30813/t30813>; i114Tg; ump2Tg ZDB-PUB-170721-7
- uba1 (ubiquitin-like modifier activating enzyme 1): (decreased amount) uba1<hg122/hg122>; i114Tg ZDB-PUB-201028-8; (decreased amount) uba1<hg120/hg120>; i114Tg ZDB-PUB-201028-8; (decreased amount) uba1<hg121/hg121>; i114Tg ZDB-PUB-201028-8
- usb1 (U6 snRNA biogenesis 1): (decreased amount) uwm1Tg + MO1-usb1 ZDB-PUB-150408-8; (decreased amount) i114Tg; nz50Tg + MO3-usb1 ZDB-PUB-151103-3; (decreased amount) AB + MO3-usb1 ZDB-PUB-151103-3; 3 more
- vps45 (vacuolar protein sorting 45 homolog): (decreased amount) WT + MO2-vps45 ZDB-PUB-130709-10; (decreased amount) WT + MO1-vps45 ZDB-PUB-130709-10
- wdr1 (WD repeat domain 1): (decreased amount) wdr1<t31103/t31103> ZDB-PUB-190902-21; (lacks parts or has fewer parts of type neutrophil nuclear envelope) wdr1<t31103/t31103>; nz117Tg ZDB-PUB-190902-21; (peripheral region mislocalised) wdr1<t31103/t31103>; nz117Tg ZDB-PUB-190902-21; 15 more
- xbp1 (X-box binding protein 1): (decreased amount) WT + MO3-xbp1 ZDB-PUB-201124-9
- zbtb11 (zinc finger and BTB domain containing 11): (decreased amount) zbtb11<gl11/gl11> ZDB-PUB-170407-2; (decreased amount) zbtb11<gl11/gl11>; i114Tg ZDB-PUB-170407-2; (cell maturation decreased occurrence) zbtb11<gl11/gl11>; sd2Tg ZDB-PUB-170407-2; 1 more

Further genes annotated to more specific terms (44):
unm_t31352, unm_t31214, unm_t31301, unm_t31106, unm_t31102, unm_t31051, unm_t31107, unm_t31046, unm_t30983, unm_t31388, unm_t31242, unm_t31047, unm_t31303, unm_t31453, unm_t31215, unm_t31312, unm_t31139, unm_t31049, unm_t30986, unm_t31216, unm_t31105, unm_t31213, unm_t31104, unm_t31387, unm_t31140,
unm_t31504, unm_t31138, unm_t31392, unm_t31389, unm_t31505, unm_t31423, unm_t31311, unm_t31503, unm_t31421, unm_t30982, unm_t31302, unm_t31422, unm_t31048, unm_t31390, unm_t31310, unm_t31141, prst, unm_t31386, unm_t30985
